Organism: Homo sapiens
Source: Enrichr library Rummagene signatures
Set type: gene sets mined from supplementary tables of open-access papers
Resource: https://rummagene.com/

Labelled up (27):
ABCF2, ABCF2-H2BK1, ACTL6B, ADAM10, AP3B2, CELF3, CHGA, COL3A1, CPLX1, CYB561, CYP2E1, DIP2A, FAABTP, FOXK1, GCSAM, GOLGA7B, GPR26, KRT222, NDRG2, NEUROD6, RAD51B, RUNDC3A, SLITRK1, SMURF1, ST8SIA5,
SYP, TMBIM1

Gene list: PMC3457980-pone.0046251.s011.docx-0-Table S4 The 10 Most Up Regulated Genes In FET siRNA Transfected HEK293 Cells 1
Study: PMC3457980
